Disease: proximal symphalangism
Species: Xenopus tropicalis
Database: Alliance of Genome Resources disease annotations
Description: A syndrome that is characterized by ankylosis of the proximal interphalangeal joints, carpal and tarsal bone fusion, and conductive deafness.
Identifier: DOID:0050788
Synonyms: Cushing's symphalangism; Cushing symphalangism; hereditary absence of proximal interphalangeal joints; hereditary absence of the proximal interphalangeal joints; Strasburger-Hawkins-Eldridge-Hargrave-McKusick syndrome; Strasburger-Hawkins-Eldridge syndrome
Parent terms: is a autosomal dominant disease; is a bone disease; is a syndrome; is a arthropathy
Child terms with annotated genes: proximal symphalangism 1 (1); proximal symphalangism 2 (1)
Evidence codes: IEA electronic annotation

Associated genes (1):
- nog (noggin): implicated via orthology, IEA based on NOG (Hsa)

Further genes annotated to more specific terms (1):
- gdf5 (growth differentiation factor 5)
